Gene set: PRESPLICEOSOME
Species: Homo sapiens
Database: Enrichr library COMPARTMENTS Curated 2025
Set type: proteins located in a subcellular compartment
Resource: https://compartments.jensenlab.org/Search

Genes (16):
LSM7, DDX42, LUC7L3, SF3A1, SNRPN, SNRNP70, SNRPG, SNRPB, U2AF2, LUC7L2, SF3A2, PRPF40B, PRPF40A, PRPF39, LUC7L, SF3B1
